SFPI1 20887958 ChIP-Seq HPC-7 Mouse
Mus musculus, Enrichr library ChEA 2022

Study: PMID:20887958
Set type: target genes near binding peaks of a transcription factor in ChIP experiments
Resource: https://maayanlab.cloud/chea3/

Genes (1861):
Wdr53 Sltm Thnsl1 Ctsc Socs5 Raly Tnni3 Pard6b Tmem106c Cdc37l1 Anp32a Sfpq Nkiras1 Kif18a Ak2 Zfp28 Sccpdh Unkl Tmem120b Disc1 Ccdc138 Sema4f Trem1 Dnm2 Pygb
Pcm1 Clpp Snx9 Atl1 Rdm1 E2f4 Fancl Hnrnpul2 Sf3a2 Tmem203 Fgd1 Sec63 Fbxo42 Treml2 Rest Bfar Traf3ip2 Dennd4b Adh5 Gmppb Slc35b2 Fdxacb1 Trim27 Cd84 Vdac1
Lrrc27 Vps36 Fam174a Rnf14 Hsd3b7 Nedd4 Mta1 Prkab2 Rara Agfg1 Aldh9a1 Ptpn1 Abcc1 Plod3 Tuba8 Txnrd2 Cacnb3 Nolc1 Tmem59 Eif4e2 Stk11ip Bcat2 Sit1 Synpo Kdm5a
Rab3gap2 Daxx Stard3 Sh3bp1 Cct4 Exosc5 Ythdf3 Vps8 Hat1 Elovl1 S100a4 Kif20b Bcl2l11 Rmi1 Ift38 Rhobtb1 Cdk11b Amigo1 Taldo1 Cdca5 Polr1e Ogg1 Tnrc6c Mapk1ip1l Pigt
Otud5 Gorasp2 Tbx2 Gtf2h5 Nmd3 Mfsd1 Lcp1 Tox4 Flot1 Sf3a1 Bcl2l2 Ugcg Top3b Ppp1r16b Fktn Fam133b Prkcq Wac Pfdn2 Prpf4b Gmip Kif3b Thoc5 Mapk3 Tmem170b Vrk3
Matn1 Nutf2 Faf2 Adcy6 Lrrc40 Igsf8 Pet117 Riok2 Txlnb Zzef1 Phyh Lyrm2 Elmo1 Adpgk Tom1 Tigd5 Arpc4 Tgs1 Ptgs2 Ift122 Arpc1b Hgf Mbd5 Ube2q2 Pld2
Cript Bud13 Pptc7 Lims1 Wdr11 Scamp2 Tgif2 Kctd9 Padi2 Ctcf Bcl7b Eef1b2 Cmas Ppa1 Plxna2 Galnt11 Ppp2r5c Klf11 Gtf2a2 Fgfr1op2 Gabarap Sp1 Rab35 Pofut2 Cnst
Nop56 Osbpl2 Rcn2 Akr1b10 Vldlr Pik3ip1 Slc30a6 Tecpr2 Adk Stx16 Isg20l2 Snx30 Tbc1d9b Adrm1 Wls Yars2 Mapk13 Rxrb Tnfrsf1a Map3k3 Sgsm3 Ranbp3 Abl2 Dus3l Ubr4
Ndufs2 Dnmt3b Adipor1 Msh6 Dazap1 Bola3 Dr1 Zc3h15 Polr1d Chd9 Trim24 Pan3 Pdia3 Med28 Wdr75 Tsen2 Usp37 Uspl1 Ddx51 Phlpp2 Ap1m1 Ssh2 Adck2 Tfrc Ubac2
Rttn Ankfy1 Phf14 Uchl5 Armc7 Edem1 Use1 Manba Itpr3 Slc7a6 Agbl5 Eif2b5 Wdr90 Axin1 Pus10 Plrg1 Vps13c Sec23ip Nipsnap3b Pter Ifrd2 Itga6 Hpcal1 Rfx1 Pikfyve
Ppp2ca Trub1 Sun1 Thap1 Vamp1 Mtf1 Kat2b Lss Pip4k2b Arnt Siral2 Dyrk1a Chordc1 Casp9 Igfbp4 Tlcd1 Cog5 Src Tmem14c Poldip2 Mto1 Txnl4b Topbp1 Ddx11 Sod2
Ppm1a Ppp3r1 Nxf1 Ppil4 Ly96 Ano6 Rpl13 Haus2 Abhd13 Eif2a Dut Nans Sec14l2 Ttyh2 Xiap Atp10d Dlec1 Ramp2 Ltb Mcts2 Anapc11 Med13l Pla2g2e Tmbim6 Zc3h4
Nfkbie Hmg20a Clstn1 Gfm1 Chaf1a Gpr107 Plekha3 Cln8 Slc41a1 Mphosph8 Pros1 Iffo1 Rcbtb1 Tbc1d20 Sppl3 Dbnl Enc1 Ddx42 Trmt2a B4galt3 Tacc3 Pdp2 Pgs1 Tipin Alms1
Pum2 Cse1l Setd5 Rdh10 Hes7 Ift25 Rbm33 Ntan1 Bub3 Klhl36 Dedd Morn2 Lrrc59 Heatr6 Fes Rnf138 Fyttd1 Dlgap4 Crk Lpcat3 Dock1 Mapt Actr5 Supt3 Snupn
Sec61b Oxnad1 Pycr2 Tmem128 Sp140 Cnksr3 Chpf2 Gsr Hspbap1 Tmem38a Hnrnpa3 Rbm25 Atpaf1 Copb2 Tax1bp1 Dnajb6 Ift52 Hnrnpf Ap1b1 Stx8 Cdk19 Hexa Glrx2 Pacrgl Ergic1
Hyal2 Nsun2 Malt1 Glcci1 Tyw1 Pxn Pin1 Bcorl1 Ptpn18 Icmt Stam Nfat5 Rint1 Rnps1 Evx2 Ssu72 Ncbp2 Eif1 Arhgap6 Epsti1 Zmym6 Dhx34 Fkbpl Ndufb9 Lin7c
Ptgir Dync1h1 Capn10 Lrrc20 Arhgap18 Ppm1h Hmgcl Ccdc125 Rell2 Slc45a3 Pgk1 Mars2 Cog1 Htatsf1 Sin3a Rragb Tmed9 Psmd12 Sphk2 Gtf2h3 Acap3 Alg11 Htt Ints7 Ppdpf
Numa1 Spg7 Cacna1g Slc29a1 Ppp2cb Tmem214 Stxbp2 Mospd3 Ube2d3 Mapk9 Sntb2 Cyb5r1 Thap6 Mrrf Vps72 Snrpd1 Clasp1 Wdr55 Snx3 Csrp1 Syce2 Ttll4 Cdkl3 Rgs14 Rabep2
Fhl3 Gpr39 Zyx Stoml1 Cyb5r3 Eml4 Psmd14 Dusp4 Immp2l Tmem87b Med4 Arl8b R3hdm1 Ergic3 Tfdp2 Kcnj2 Lmtk2 Elf1 Socs4 Map4k1 Cdc16 Trim33 Abcg1 Bach1 Rpe
Armc10 Tubgcp5 Tlk2 Rab34 Lysmd3 Tkt Usp8 Ap1s2 Rps21 Ccnc Bcl2l13 Rab3il1 Slc25a16 Gdi2 Pias2 Fmnl1 Fance Irak1bp1 Arpc5 Arid4a Nxt1 Nbr1 Wdr41 Vps37c Plcg2
Rnf139 Myo1f Gcc2 Tsen54 Adamts10 Sh2d5 Mrpl12 Rfc2 Fam32a Dand5 Vav1 Nomo1 Polr3e Man2b1 Gna15 Rnasek P2rx7 Anapc10 Dapk1 Ankhd1 Ing3 Fam163a Notch4 Sv2a Idua
Pgbd5 Fip1l1 Cited2 Ano8 Map3k11 Usp16 Nus1 Slc30a1 Tmem175 Snrpc Pdxp Ahsa1 Nosip Pdcd4 Cyb5r4 Tpst2 Zfr2 Ercc5 Soat2 Cyld Srebf2 Mdc1 Klk8 Prrg2 Klhdc10
Smad2 Psma5 Setd2 Parg Pmpca Ahnak Arv1 Fads2 Zfp90 Phrf1 Map1lc3b E2f5 Surf2 Cnot8 Ss18l1 Zscan2 Edem3 Grk4 Myo5a Ap3s1 Mcph1 Shroom1 Fkbp1a Nol9 Cnih4
Dhps Eif4b Prr5 Fos Tmem123 Nme4 Kin Mbnl1 Senp7 Sf3b5 Cd164 Itgb3 Cog2 Terf1 Dnajb12 Mafk Hdhd2 Rplp2 Zbtb2 Pdk1 Tubg1 Cox4i1 Ucp2 Uchl3 Adam10
Carf Pank3 Homer3 Ddx27 Osgin1 Bckdk Ltc4s Med12 Gtf2ird2 Pck2 Inpp5d Unc50 Ipo7 Pef1 Ebag9 Isl2 Setd6 Katna1 Mif Galnt10 Anapc13 Smarcc1 Syngr4 Exosc6 Dnajc14
Chd7 Gmfg Arl8a Trip10 Stx6 Tpra1 Rpl10 Nubp1 Nfrkb Sf3b4 Bcas3 Tagap Lamp1 Pram1 Plat Bzw1 Rap2b Fastkd3 Rpl6 Rpl36 Ift88 Znhit6 Ankle1 Map2k7 Shoc2
Wdr48 Sap18 Cyth4 Etv3 Pigk Spop Brms1l Upf3a Bbs10 Tmem106b Tmx1 Pogz Usp10 Lsm4 Ifngr2 Ap1g1 Angel2 Hyou1 Ctbs Mrps15 Chrac1 Arrb2 Eif5a2 Arfgef2 Paqr8
Calm1 Smg5 Stk4 Ndufb2 Rpl35a Pgm2 Tnfsf9 Nme7 Dck Rcan2 Relt Isyna1 Rpl14 Nr0b2 Aagab Spsb3 Angptl2 Eif1ad Nol10 Hsbp1 Rmnd1 Ascc1 Apbb1ip Rasgrp4 Parm1
Cd101 Tubb2a Tprkb Oaz1 Xrcc6 Il21r Tbc1d10a Pak1ip1 Triap1 Oxa1l Parp4 Smarca4 Raet1e Macrod1 Nol12 Nrbp1 Gemin8 Naa20 Orai1 Hhex Chmp1b Gpn1 Mnt Lmbrd1 Dnajc5
Cdc25b Irak2 Myo9b Letm2 Bnip1 Hsf1 Kdelr2 Atg7 Cul2 Slc25a24 Ccm2 Il17rd Ccnl2 Tnks2 Hnrnph2 Drc8 Acbd6 Rab38 Mef2d Tchp Arhgef2 Lpgat1 Ppp1cc Actl6a Cbfb
Fth1 Ascc2 Mcm5 Uhrf1 Coro1b Ube2g1 Abi2 Matk Adat3 Bsg Fbxo22 Mgat1 Lrp11 Rhoh Snrpd2 Eif2b2 Cntln Papola Cnnm1 Cebpd Rpusd4 Mybl2 Plvap Zfp3 Tusc2
Ubp1 Tef Peli1 Klhl21 Cops6 Orai3 Csde1 Pitpna U2af2 Rpl31 Rnf31 Laptm5 Sesn3 Ddx46 Sco1 Trim35 Scyl3 Galnt4 Vipr2 Xylb Dennd1b Nek1 Psrc1 Cd151 Rbl2
Slc16a1 Crygn Cnnm2 Tmem192 Ppp1r1a Eaf1 Sh2b2 Cks2 Elk4 Doc2b Vamp3 Cc2d1b Eno1 Sgip1 Grm4 Wdr5b Bcl10 Ptpn6 Cog8 Pdss1 N4bp2 Ncf2 Prpf19 Thop1 Cldnd1
Slc15a3 Alg13 Adamtsl2 Ccnd3 Pip5k1c Immt Myo6 Cd48 Foxn2 Rasl11a Prtn3 Krabd3 Rsl24d1 Ephb4 Tor1aip2 Azi2 Inf2 Pnpla8 Pstpip1 Dock8 Ubxn4 Pigg Smarcc2 Cables1 Faf1
Pfdn5 Fbxo7 Casp3 Mrpl52 Daam1 Eid1 Bsdc1 Pgls Tia1 Snap29 Rab4a Ogfod1 Pick1 Tspyl1 Tfip11 Imp3 Ttpal Ubr3 Gipc1 Ell Ypel5 Nsl1 Trim25 Myg1 Rnf4
Larp4 Wdr43 Shisa5 Minpp1 Adsl Vapb Fars2 Alox5ap Bhlhe40 Ppm1d Ctnna1 Rnf135 Cpne2 Dap Rad23b Kctd6 Wsb2 Pim1 Kdm1b Sys1 Ppib Adck5 Lce1b Glrx5 Srp9
Zfpm1 Mtmr2 Fnbp4 Pars2 Cd244a Lrrc14 Reep4 Nudt8 Frs3 Cpeb2 Seh1l Rspry1 Zscan12 Eif4a2 Glb1 Golph3 Ddx41 Gpaa1 Gcat Gin1 Esyt2 Mrpl23 Stat1 Myl12b Aph1a
Brap B2m Hint1 Trpv2 Btg1 Pigl Mrpl20 Bfsp2 Irx5 Rcl1 Gtf2e2 Stradb Rnf13 Phb2 Pcsk7 Clic1 Ier2 Pih1d1 Asph Pepd Atad2b Rngtt Anapc4 Limd1 Phax
Mcam Gpsm1 Lrp10 Galt Slc35b4 Rab2a Six5 Mtbp Polr2c Stx18 Srrm2 Glipr2 Itgal Exosc7 Por Slc4a2 Rars2 Mks1 Rnaseh2c Ctdspl2 Hcls1 Smyd2 Pdcd7 Bcl11a Slc2a1
Stk35 Arid1b Stk38l Camk2g Arl9 Ogfr Slc61a1 Phf23 Dlst Rab33b Mul1 Ccnyl1 Ifnar1 Cdc42se1 Znrf2 Mis12 Polr2h Nphp3 Gse1 Copa Trmt112 Gpn2 Rundc1 Lrrc45 Phf8
Pi16 Trim37 Vav3 Ikbkg Arl5b Rabif Synrg Ireb2 Tdg Spast Fto Cisd3 Fam120b Vps13b Casp8 Irf2 Atg2a Thumpd3 Dhx16 Chchd7 Dcp1a Ppan Ptafr Meaf6 Nthl1
Fam53c Ube2j2 Cpsf7 Fzd4 Arf6 Rpl21 Pnpla2 Rraga Msh2 Nup214 Riok1 Ranbp2 Gigyf2 Timm8b Siae Zgpat Rgp1 Dcaf8 Nfatc3 Csnk1g1 Acsl1 Prpf6 Ier3ip1 Elovl5 Alg10
Ankrd16 Cdk8 Fau Dnajc11 Nop2 Picalm Lpar5 Ccdc51 Kiss1r Arhgef4 Prr13 Pdcd11 Bbs9 Bend3 Fbxl14 Cebpb Vhl Tbx15 Jmjd1c Samd8 Bpi Stk16 Whamm Tmem143 Dusp26
Cbx3 Mbtd1 Prmt7 Nudt1 Capza2 Sec11c Iws1 Paqr7 Rabep1 Atic Epn1 St3gal2 Fgd2 Ythdc2 Clybl Ccdc137 Pgam1 Zcchc7 Nsfl1c Arhgef3 Rad1 Rela Emilin1 Ttc28 Il1r2
Srm Mt3 Git1 Unc93b1 Gins3 Abhd1 Prkaca Coq10b Lrriq3 Pf4 Dvl2 Secisbp2 Rbm22 Glud1 Amz2 Samd14 Ppp1ca Ndufb5 Dimt1 Cog4 Rps15 Nynrin Atp2a3 Vps16 Rfx7
Itgb2 Calu Atp13a1 Arsg Fibp Mapre2 B9d2 Prpf31 Trit1 Bmp8a Cdhr5 Gjd3 Nfx1 Tcf25 Nr1h3 Parp11 Map3k2 Clec16a Ivns1abp Zfc3h1 Enoph1 Eif5b Manf Vps18 Cdc42ep1
Nt5m Avl9 Alg1 Nudt18 Med8 Ormdl1 Rpp14 Ubxn1 Fam43a Fosl2 Gpsm3 Cul7 Hyi Setx Ddx55 Fbl Luc7l Tmem161a Hcfc2 Akt1s1 Cox5b Elovl6 Bola2 Polr2i Trim11
Suclg1 Spire2 Ddx31 Mctp1 Strap Cic Shisa2 Dtnb Rpsa Paox Aacs Lsm1 Rgl2 Psmb8 Alkbh1 Zfp1 Srfbp1 Fzd2 Arid3a Il6 Mtmr6 Acbd5 Tpr Dtwd1 Hs6st1
Dnajb11 Renbp Klhdc1 Imp4 Etnk2 Cggbp1 Mcl1 Ndufa7 Lpxn Lsm10 Scap Rragc Pwwp2a Eng Ciz1 Smg6 Aspm Gpd2 Cops8 Opa3 G3bp1 Slc9a8 Amacr Chsy1 Rictor
Ypel4 Dda1 Slc19a2 Hbs1l Smpd1 Foxj3 Gabbr1 Zbtb1 Ube2k Clcf1 Mblac2 Yif1b Ssr4 Rbbp7 Dnajc25 Dctd Ehd1 Hace1 Irf5 Pwp1 Cd300a Napsa Nptn Cdk5rap3 Trappc5 Dnajb1
Atg4b Rnf20 Hcfc1r1 Ptgr2 Cab39 Slain2 Baiap2 Trnt1 Mon1b Gsk3b Slc6a6 Ubxn7 Stag1 Dnajb2 Mrps23 Dvl3 Creg1 Mapre1 Phlda3 Zbtb17 Arhgap30 Eml3 Csnk2a1 Itpkb Rab43
Abhd4 Mtmr4 Aff4 Eif3l Endog Ube2f Rnf34 Phkb Ccnt2 Eea1 Zbtb12 Prkcsh Ccdc134 Aak1 Fubp1 Metrnl Morc3 Arhgap9 Fbxo21 Itgav Eif3k Tbc1d9 Cox17 Usp9x Mga
Fem1a Arpc3 Ric8b Rcor1 Pprc1 Eif2ak3 Fabp5 Rnmt Prpf39 Stk40 Phkg2 Tprn Ifi35 Mrps9 P2rx4 Efr3a Zdhhc2 Khnyn Prelid1 Tes Ubtd2 Gtf2h1 Atg5 Tmx3 Slc33a2
Rae1 Dctn4 Pex6 Ywhab Irak4 Cstf2 B3galnt2 Casp6 Gnl2 Adck1 Brca2 Neurl4 Dusp6 Anxa2 Slc38a9 Cad Cdca7 Rpn2 Prps1 Eeig1 Kif15 Rpl37a Rufy4 Hibch Lbh
F12 Psmc2 Mynn Mrpl9 Cux1 Psmd13 Tmem185b Snx21 Vamp4 Snx17 Tac4 Sdccag8 Vrk1 Rap2a Pofut4 Anp32e Rtn4 Bad Fn3krp Clint1 Zbtb11 Slc41a3 Grhpr Rinl Sec24c
Purb Ccdc126 Gdpd5 Ptpn7 Sass6 Iqgap3 Necap1 Fmc1 Phf12 Herc4 Crtc2 Pik3c2b Rpl8 Ssbp1 Ppid Gmpr2 Wwp2 Ppa2 Zbtb9 Mgat2 Arpc5l Per1 Clta Snapc5 Pbx4
Ssbp2 Tmem165 Man2a1 Rbx1 Tyrobp Mypop Baz2a Sik3 Kcnc3 Ppp3ca Marveld1 Elp2 Rad54b Tm2d3 Supt4a Gclm Dbr1 Nmnat3 Zc3h18 Btnl2 Asap3 Armc9 Psma6 Btrc Tmem191
Mea1 Narf Bcs1l Ppp1r15b Arpc2 Ankrd52 Unc119 Ppp1cb Rpl28 Tiparp Wrnip1 Tpt1 Apc Gp9 Dcp1b Arhgap1 Hps4 Mta2 Tmem223 Nckap1l Ptgs1 Ppp2r5a Rnaseh1 Btbd2 Mbd2
Syne2 Lyar Cnr2 Rpl36a Harbi1 Birc5 Dennd4a Ccpg1 Vegfc Erlin2 Usp4 Mocs1 Ppfia3 Gabarapl2 Ubr7 Tusc3 Eef2 Ppp2r1b Mcoln1 Nip7 Sympk Ube2d2a Oma1 Dnmt3a Mrps35
Odc1 Ppard Atg16l1 Mrps18a Wif1 Nat8l Rpl17 Mthfr Pgp Irf9 Dpp8 Casp7 Wdr19 Mapk14 Pank2 Pld4 Ywhah Bclaf1 G2e3 Lmbrd2 Tbp Xpo5 Lyst Mthfd2l Smc6
Slc9a1 Dera Acbd3 Tmco1 Ankrd27 Pgm1 Hmgxb4 Brd9 Taf5 Ostm1 Ptpn9 F2rl3 Tdp1 Ctu2 Depdc5 Tmem154 Gimap1 Ubap1 Mdn1 Hspa5 Gk5 Arpp19 Fubp3 Prr7 Suz12
Fanci Gsto2 Twf2 Dcst1 Fastkd2 Eif6 Rnf170 Coasy Ly6g6f Dot1l Commd10 Cmtm6 Serinc5 Lrrfip1 Mrpl1 Dcps Rrn3 Frmd6 Itpr1 Paip2 Yy1 Tmem127 Kifc1 Ppig Maf1
Rab8a Ppm1l Impact Ccne2 Agpat4 Triobp Stap1 Lzic Wnt3a Dazap2 Sh3rf1 Ube2n Zcchc2 Rbm38 Rptor Smad7 Tlr9 Gmps Xrn2 Dlg4 Rpl18 Nup93 Glul Ttc3 Rpl38
Atxn10 Tspan32 Zbtb41 Agpat1 Ap3b1 Lrrc25 Rhpn2 Ing4 Crcp Ggt5 Ywhae Lrrc23 Frat1 Tpd52l2 Tmem208 Asxl2 Cutc Pdcl3 Ptrh1 Ammecr1l Rdh14 Tbc1d22a Pigm Lyl1 Psmg4
Rpl27 Cfl1 Maff Ebi3 Myadm Poc1a Ahi1 Sirpa Eef1g Ahdc1 Actr3b Prr14 Irgq Spdya Rad51 Nufip2 Ttf1 Tigd2 Cdc7 Ubn1 Jdp2 Morn1 Tnni2 Nol3 Elfn1
Phf20l1 Fxr2 Kidins220 Mettl8 Ikzf1 Mrpl55 Cnnm3 Eif5 Csf3r Tbc1d1 Zfyve27 Ggcx Pold4 Tm2d2 Dnajc3 Tpp2 Ppp2r2d Tcea2 Spred2 Eif2d Traf3 Tor1b Pkd1 Nub1 Hic1
Hnrnph1 Zxdc Lrrc8c Slc5a3 Kti12 Fbxl4 Rpl22l1 Wdfy2 Krtcap2 Hmox2 Mad2l2 Nkiras2 Tada1 Phldb3 Mybbp1a Vac14 Anpep Aurkaip1 Tapbp Ndufb7 Rhbdd2 Stard8 Slc30a9 Prkdc Mtfmt
Usp1 Upf2 Cox5a Agpat5 G6pc3 Med30 Gdap2 Abcf3 Hexim1 Matr3 Nde1 Napg Prep Lta4h Ttc38 Cyp20a1 Sdcbp Itpka Bambi Gnl1 Six3 Pkmyt1 Ddit3 Rnf168 Mxi1
Dctn5 Nr2c2ap Sash3 Pdss2 Hps6 Cstf3 Dok2 Nrm Onecut3 Slc35f5 Rnf114 Sap130 Pes1 Cdkn1b Zdhhc13 Vps29 Ccl2 Psmb2 Fn3k Krr1 Rnf41 Pskh1 Sar1a Cdk6 Ppfibp1
Gps2 Cbr4 Nr2c2 Tmem33 Nagk Wee1 Rpl5 Eif4ebp1 Ablim2 Alg5 Cyb5b Gle1 Dhx35 Slc25a20 Nceh1 Ep300 Aebp2 Slc43a2 Gnpat Atrn Aup1 Syf2 Tle3 Mfap3 Ints12
Farsa Klhl12 Cyfip1 Son Fgfr3 Aim2 Cxcr5 Commd2 Zc3h13 Atl3 Agap1 Nup155 Pi4kb Tbcc Slc9d1 Slc20a2 Itgax Mycbp Rps16 Nt5dc3 Gadd45g Snrnp48 Vdac2 Ncapd3 Nudt21
Sncaip Ncoa3 Mib1 Trim7 Dohh Gpt2 Mipep Prpf4 Sap30l Mutyh Irf1 Lasp1 Trmt1 Sfxn1 Lyn Serf2 Eif4g1 Hddc2 Speg Atp6v0a2 Rnf8 Taok3 Pex10 Hp1bp3 Rhbg
Ubc Cdca7l Nfu1 Gmpr Cbfa2t2 Taf13 Gclc Tsc22d4 Galnt2 Maea Atp6v1b2 Agps Txnrd3 Mknk1 Ncf4 Dhrs9 Rc3h1 Sf3a3 Yrdc Utp23 Rasal1 Gpr160 Luzp1 Ttc14 Bicd1
Gng10 Mad2l1 Snip1 Clk2 Csf1r Tmem161b Mrpl34 Zbtb8os Ppp1r16a Trib1 Pigc Pcyt1a Sfxn2 Hemk2 Cecr2 Tmem17 Mapk1 Ilf3 Plekha4 Ocel1 D2hgdh Ran Acad9 Sdhb Parp6
Polr3k Mlf2 Idh3a Rpap2 Nme6 Hic2 Klhdc2 Abcd1 Plscr1
